Gene set: trabecular
Species: Homo sapiens
Database: Harmonizome dataset GeneRIF Biological Term Annotations
Set type: biological term
Association: gene-biological term associations from literature-supported statements describing functions of genes
Measurement: association by literature curation

Genes (71):
CHGA, MEIS2, VCAN, MIR200C, FASLG, ESR1, SDC4, PTHLH, COMT, CCL2, OPTN, CYP1B1, TGFBR2, ADRB2, MKI67, GNA11, IL20RB, IL36A, MIR29B1, TSHR, OPRK1, LGALS8, MYOC, CTNNB1, SOST,
CCN2, ALPL, HSPA5, SPARC, SAA1, COCH, S100A9, MAPK1, NR4A1, CXCR3, CAPN1, ITGAV, MEPE, PITX2, VEGFA, FGF23, DMP1, TGFB1, SRPX, KCNMA1, ITGA4, MIB1, TGM2, NPPC, MIR204,
GREM2, CXCL12, TGFB2, PRDX6, PTH1R, LRP5, PTH, MIR146A, SFRP1, CAV1, CLCN2, FGF2, FOXC1, FAS, HMGA2, BDKRB2, IL6, APOE, LCT, S100A8, ITGB1
